Organism: Homo sapiens
Source: ChEA3 tissue library, osteoblast
Content: genes co-expressed with the factor in samples of this tissue

Co-expressed genes (300):
JMY, CREBRF, RB1CC1, ANKRD10, MKLN1, ZBTB37, XRN1, TCP11L2, ACAP2, KANSL1L, DST, BLTP1, SPG11, CPLANE1, APOL6, DENND4C, ATM, TBC1D5, ARHGAP12, LRBA, CEP162, TOGARAM1, MAF, KIF27, ZBTB20,
TRIM2, HIPK3, VPS13D, HECA, SBF2, HBP1, SNX13, FMO5, ELF2, DMXL1, EPS15, TNKS, ARIH1, DPYD, BICC1, TRPM7, EXOC4, MARCHF8, FBXO25, ANGEL2, PHC3, ELK4, NCOA2, PCMTD1, ZNF808,
BAZ2B, MIER1, ZNF436, TDRD3, DIS3L, JMJD1C, TTC34, ZSCAN23, SHPRH, FBXL4, CLIP4, IL6ST, ZNF652, ATG14, KMT2C, KLHL24, TBL1XR1, ZNF573, VPS13C, CARF, ZYG11B, DYRK1A, CENPC, ADGB, PCM1,
ZNF91, RBMS3, FRS2, RNF169, TTBK2, BTBD8, SLC49A4, PHF3, ZFYVE9, KIAA1143, RIMKLBP2, PLEKHM3, ZNF717, TBCK, PIKFYVE, SWT1, WDFY3, VPS13B, STX17, INPP5B, FZD5, POFUT3, RUFY3, ANKRD36, SCYL3,
ATG2B, SMAD4, RP11-484L7.2, PAPOLG, DPY19L1P1, ZFX, DYNC2H1, SELENOP, ZNF510, LRIG2, RP11-1023L17.1, SOX4, APPBP2, MYCBP2, BRWD1, RP11-317B17.4, MBD5, UBR5, ZNF141, ZNF638, RESF1, RC3H1, SETX, RALGAPA1, EIF4B,
DPYSL2, CREBL2, ZNRF2, TIGD1, FBXW7, PRDM5, TULP4, ARHGEF12, PALS2, INSR, AC000367.1, UTRN, ANKRD36C, MLH3, ANKAR, N4BP2L2, TMEM106B, USP34, ZNF780B, N4BP2, ICA1L, ADCY9, IRAK1BP1, HERC1, DNAJC13,
FBXL20, TBC1D12, EYA1, POU2F1, PTEN, MPDZ, CSPG4P11, DSEL, KCTD18, WASHC4, HSPD1P11, DENND4A, SETBP1, HECTD1, UBR2, GGNBP1, PEX1, SNRK, ERCC6L2, SNX29, TNRC6B, ZNF836, GCSAML, NSMAF, PAN3,
GLIPR1L1, PARGP1, PARD3, DSE, ATL3, TUT4, POLR2M, ZNF805, ZBED6, CEP350, PIAS2, KLHL11, STXBP5, SP3, SMG1P1, SLC4A10, ZNF529, IRF2BP2, EFCAB7, ADAM17, ASAP3, RP11-157K17.5, RAB11FIP1P1, GPC6, DCDC2B,
LRCH3, PCNX2, ICE2, SHOC1, ZNF624, RHOBTB3, KIAA0825, GAB1, SFT2D2, PTPN4, CCDC171, UBN2, TRPS1, SLC2A3P2, PSD3, TOR1AIP1, ABCA7, ANKRD36B, AP000769.1, TBC1D32, BCAS3, HSPE1P26, ZNF264, LRRTM2, AC092881.1,
ZNF33A, VPS8, ARHGAP5, CEP68, RNF213, INO80D, TEX35, ZNF451, UBR4, CACUL1, TMEM67, FBXO32, MATR3, RAP2A, ANKHD1, TP53INP1, PCDH18, CYP46A1, ZNF484, NUDT3, AGGF1, PPM1A, SLC38A6, RASGEF1B, ZNF350,
SERAC1, ARNT, ZSCAN31, RP11-322D14.1, ZC3H11A, LPIN1, AP3B2, OMG, ZNF236, RPS4XP5, MDM4, BIRC6, TTN, SPIN1, CSNK1A1, SLC30A7, IL7, EPC1, TRAPPC8, WDR35, SMG1P3, EFCAB6, DOP1A, TECRL, CEP85L,
BNC2, AMFR, UBXN7, ZNF106, DNAH7, VPS50, EBF1, ITGB8, NBAS, ZNF417, TP53BP1, VNN3P, RP11-274B21.1, TANK, RBL2, KDM5A, METTL21EP, CFL1P1, IPO8P1, POU5F2, FGF14, FCHO2, CNOT6L, PHACTR3, ZFP14

Transcription factor: ZBTB44 (zinc finger and BTB domain containing 44)
